Organism: Bos taurus
Source: Gene Ontology annotations
Aspect: biological process
Evidence codes: ISS sequence or structural similarity

Genes annotated directly (2):
- CIDEB (cell death inducing DFFA like effector b): involved in, ISS
- MBOAT7 (membrane bound O-acyltransferase domain containing 7): involved in, ISS

Further genes annotated to more specific terms (30):
APOH, C3, SORL1, CIDEC, PLIN5, DAGLB, TMX1, MIR29B-2, APOA5, PRKACA, APOA4, LDLR, PNPLA2, SLC27A1, SIRT1, SCARB1, ABHD5, PAK4, NR1H3, APOC3, APOC2, GPLD1, THRSP, TNF, CNEP1R1,
KAT5, SREBF1, GH1, SIK1, CTDNEP1

GO term: regulation of triglyceride metabolic process
Any process that modulates the frequency, rate or extent of the chemical reactions and pathways involving triglyceride, any triester of glycerol.
Identifier: GO:0090207
Parent terms: is a regulation of lipid metabolic process
Regulates: regulates triglyceride metabolic process
Child terms with annotated genes: regulation of triglyceride biosynthetic process (17); regulation of triglyceride catabolic process (12); positive regulation of triglyceride metabolic process (21); negative regulation of triglyceride metabolic process (9)
